# Pseudomonas Infections

Organism: Rattus norvegicus
Source: Rat Genome Database disease ontology annotations
Evidence codes: IEP expression pattern; ISO sequence orthology

Infections with bacteria of the genus PSEUDOMONAS.

Genes annotated directly (39):
- Abo (ABO, alpha 1-3-N-acetylgalactosaminyltransferase and alpha 1-3-galactosyltransferase): susceptibility, ISO PMID:22464692
- Anxa2 (annexin A2): severity, ISO PMID:26371245
- Ccl17 (C-C motif chemokine ligand 17): ISO PMID:16387607
- Ccl5 (C-C motif chemokine ligand 5): ISO PMID:20720199 | treatment, ISO PMID:27175332
- Cftr (CF transmembrane conductance regulator): ISO PMID:11390493; ISO PMID:15039325; ISO PMID:28756021; 1 more
- Chit1 (chitinase 1): ISO PMID:29891554
- Crp (C-reactive protein): IEP PMID:19561148; ISO PMID:22864910
- Csf2 (colony stimulating factor 2): treatment, ISO PMID:1966550
- Cxcl15 (C-X-C motif chemokine ligand 15): treatment, ISO PMID:27175332
- Cxcr1 (C-X-C motif chemokine receptor 1): treatment, ISO PMID:18059279
- Dctn4 (dynactin subunit 4): ISO from CTD PMID:22772370
- Defb1 (defensin beta 1): susceptibility, ISO PMID:17960157
- Fcgr2a (Fc gamma receptor 2A): ISO PMID:15367919
- Fgf2 (fibroblast growth factor 2): treatment, ISO PMID:26617350
- Fgf7 (fibroblast growth factor 7): treatment, ISO PMID:11076810
- Fut2 (fucosyltransferase 2): ISO PMID:27503233
- Gsta4 (glutathione S-transferase alpha 4): susceptibility, ISO PMID:22038048
- Gstp1 (glutathione S-transferase pi 1): susceptibility, ISO PMID:18976645
- Il13 (interleukin 13): ISO PMID:16387607
- Il1b (interleukin 1 beta): treatment, ISO PMID:7486912; ISO PMID:7923933
- Il1rn (interleukin 1 receptor antagonist): ISO PMID:8327288
- Il24 (interleukin 24): ISO PMID:19399182
- Il27 (interleukin 27): ameliorates, ISO PMID:25074706
- Il33 (interleukin 33): ISO PMID:28401938
- Il6 (interleukin 6): treatment, ISO PMID:27175332
- Irak3 (interleukin-1 receptor-associated kinase 3): severity, ISO PMID:16917541
- Klrk1 (killer cell lectin like receptor K1): ISO PMID:18832705
- Mapk8 (mitogen-activated protein kinase 8): ameliorates, ISO PMID:27506464
- Mbl2 (mannose binding lectin 2): onset, ISO PMID:20068595
- Pten (phosphatase and tensin homolog): exacerbates, ISO PMID:29246444
- Ptx3 (pentraxin 3): susceptibility, ISO PMID:20927127
- RT1-Ba (RT1 class II, locus Ba): ISO PMID:10228112
- Sftpb (surfactant protein B): ameliorates, ISO PMID:20007532
- Slc26a9 (solute carrier family 26 member 9): ISO PMID:29635781
- Slc6a14 (solute carrier family 6 member 14): ISO PMID:28756021; ISO PMID:29635781
- Slc9a3 (solute carrier family 9 member A3): ISO PMID:29635781
- Tlr5 (toll-like receptor 5): ISO PMID:20566829
- Tnf (tumor necrosis factor): treatment, ISO PMID:27175332; ISO PMID:7923933; ISO PMID:8168971
- Tnfrsf1a (TNF receptor superfamily member 1A): ISO PMID:20448050

Shown not to apply (1):
- Defb1 : no association, ISO PMID:15820309; ISO PMID:20193032

Identifier: DOID:9007417
Synonyms: Pseudomonas Infection
Parent terms: is a Gram-Negative Bacterial Infections
